ubiquitin binding (GO:0043130)
Caenorhabditis elegans, WormEnrichr library GO Molecular Function GeneRIF Predicted zscore

Set type: genes predicted for the term from their co-expression with genes already linked to it

Genes (200):
acs-13, aka-1, ama-1, apc-17, apr-1, attf-3, B0511.12, bltp-2, C01F1.6, C09D4.4, C10G11.6, C32D5.10, C50E3.5, C50F2.2, cbd-1, ced-5, chc-1, cip-2A, clk-2, cmtr-1, cpg-1, crml-1, cyld-1, D1044.6, daf-2,
dagl-2, dcaf-1, depd-5, deps-1, dgk-4, dhhc-8, dna-2, dock-11, eel-1, efa-6, efr-3, egg-3, egg-6, F23D12.2, F23H11.2, F26F2.7, F26G1.1, F31F6.1, F31F6.2, F41H10.3, F45F2.10, F54B3.1, F56C9.10, fnip-2, gei-17,
gex-3, gla-3, gld-3, gld-4, gldi-2, gldi-3, glp-1, gon-14, gsox-1, hecd-1, him-1, hmp-2, hrde-1, hrpu-1, hum-2, ikke-1, ima-2, inpp-4B, ints-1, ints-2, K09E3.7, K12D12.5, kin-18, kin-4, larp-5,
lat-1, let-711, let-765, lex-1, lin-13, lin-36, lotr-1, lst-6, M01B12.4, M106.2, maco-1, mask-1, mdt-17, meg-1, meg-2, mel-28, met-2, mex-5, mex-6, mig-38, mip-2, mrck-1, mre-11, mrp-4, mrp-7,
mtm-3, mtm-6, mut-7, nefr-1, nfx-1, nhl-2, nhr-66, nmy-2, nos-1, npp-10, npp-12, npp-14, npp-3, npp-6, npp-7, npp-9, nte-1, oma-2, oops-1, pak-2, par-3, par-4, pgap-1, phkb-1, picc-1,
picd-1, pole-1, pqn-87, psme-4, ptc-1, ptr-2, puf-5, puf-6, pup-2, R10H10.7, R119.1, rad-54.L, rbc-2, rev-3, rict-1, rig-4, rmh-1, rrf-3, rskn-1, rtel-1, scc-2, scpr-1, sel-5, sin-3, smc-4,
smc-6, snf-6, spn-4, sqv-5, srgp-1, ssl-1, sumv-1, sur-2, T05H10.1, T11G6.5, T23B12.6, T24B8.7, tbc-2, tbc-20, tbc-9, tbcd-1, tbx-36, tmem-131, tol-1, tra-2, trcs-2, trpp-9, trr-1, ttc-17, uba-1,
ufd-3, unc-40, unc-71, usip-1, usp28, vab-1, vps-11, vps-16, wago-1, wee-1.3, wrn-1, xnd-1, Y41D4B.4, Y48G1C.8, Y50D7A.8, Y56A3A.16, Y59A8B.21, Y79H2A.3, zif-1, ZK524.4, ZK688.5, znf-236, ztf-20, zyg-11, zyg-9
